# negative regulation of protein secretion

Organism: Caenorhabditis elegans
Source: Gene Ontology annotations
Aspect: biological process
Evidence codes: IMP mutant phenotype

Any process that stops, prevents, or reduces the frequency, rate or extent of the controlled release of a protein from a cell.

Genes annotated directly (2):
- npr-1 (Neuropeptide receptor npr-1): involved in, IMP (has input pdf-1; has input flp-2; happens during WBls:0000039) PMID:27585848
- aak-2 (5'-AMP-activated protein kinase catalytic subunit alpha-2): involved in, IMP PMID:28128367

Further genes annotated to more specific terms (1):
pag-3

Identifier: GO:0050709
Synonyms: down regulation of protein secretion; down-regulation of protein secretion; downregulation of protein secretion
Parent terms: is a regulation of protein secretion; is a negative regulation of protein transport; is a negative regulation of secretion by cell
Regulates: negatively regulates protein secretion
Child terms with annotated genes: negative regulation of insulin secretion (1)
